# semicircular canal fusion

Organism: Danio rerio
Source: ZFIN single-gene phenotypes, by affected structure or process
Aspect: biological process

Creation of the central hole of the semicircular canal by sealing the edges of the pouch that forms during the process of semicircular canal formation.

Genes whose perturbation gives this phenotype (5):
- adgrg6 (adhesion G protein-coupled receptor G6): (arrested) adgrg6<tb233c/+>; adgrg6<tk256a/+> ZDB-PUB-131024-14; (arrested) adgrg6<tb233c/tb233c> ZDB-PUB-131024-14; (arrested) adgrg6<fr24/fr24> ZDB-PUB-131024-14; 3 more
- ext2 (exostosin glycosyltransferase 2): (decreased process quality) ext2<tw25e/tw25e> ZDB-PUB-220914-11
- psmc3 (proteasome 26S subunit, ATPase 3): (disrupted) WT + MO1-psmc3 ZDB-PUB-200606-26; (disrupted) nkgsaizGFF539AGt + MO1-psmc3 ZDB-PUB-200606-26; (disrupted) WT + CRISPR1-psmc3 ZDB-PUB-200606-26; 1 more
- rbm24a (RNA binding motif protein 24a): (delayed) rbm24a<sdu28/sdu28> ZDB-PUB-201011-7
- sox10 (SRY-box transcription factor 10): (arrested) sox10<t3/t3> ZDB-PUB-131024-14

Identifier: GO:0060879
Parent terms: is a tube closure; part of semicircular canal formation
